Disease: retinitis pigmentosa 78
Species: Rattus norvegicus
Database: Rat Genome Database disease ontology annotations
Description: A retinitis pigmentosa characterized by central visual disturbance, visual field defects, and nyctalopia that has material basis in homozygous or compound heterozygous mutation in the ARHGEF18 gene on chromosome 19p13.
Identifier: DOID:0061113
Synonyms: RP78
Parent terms: is a autosomal recessive disease; is a retinitis pigmentosa
Evidence codes: ISO sequence orthology

Genes annotated directly (1):
- Arhgef18 (Rho/Rac guanine nucleotide exchange factor 18): ISO from OMIM; ISO from ClinVar PMID:25741868
